Organism: Canis lupus familiaris
Source: Gene Ontology annotations
Aspect: molecular function
Evidence codes: IBA biological aspect of ancestor; IEA electronic annotation

Genes annotated directly (2):
- GAL3ST3 (galactose-3-O-sulfotransferase 3): enables, IBA; IEA
- GAL3ST4 (galactose-3-O-sulfotransferase 4): enables, IBA; IEA

GO term: galactose 3-O-sulfotransferase activity
Catalysis of the reaction: N-acetyllactosamine + 3'-phosphoadenosine 5'-phosphosulfate = 3-sulfo-N-acetyllactosamine + adenosine 3',5'-bisphosphate. N-acetyllactosamine residues are found in a number of different carbohydrate types. N-acetyllactosamine can also be written as Gal-beta-(1,4)-GlcNAc.
Identifier: GO:0050694
Synonyms: Gal-3-O-sulfotransferase activity; galactose 3-O-sulphotransferase activity
Parent terms: is a sulfotransferase activity
Child terms with annotated genes: galactosylceramide sulfotransferase activity (2)
